DBP (D-box binding PAR bZIP transcription factor)
Homo sapiens, DoRothEA, low-confidence levels D and E

Confidence scale: A (highest, curated) to E (lowest, predicted from motifs or co-expression)

Confidence E, positive mode of regulation (1073):
AAGAB, AASDHPPT, ABCA5, ABCA8, ABCF1, ABCF2, ABHD1, ABHD11, ABHD14A, ABHD14B, ABHD5, ACBD4, ACCS, ACE, ACKR1, ACOT11, ACOT9, ACOX2, ACRBP, ACSF2, ACSL4, ACSL5, ACSL6, ADAM17, ADAMTS9,
ADAMTSL2, ADAR, ADCK2, ADGRA2, ADGRF4, ADGRG4, ADH1A, ADH1B, ADH1C, AGA, AGBL2, AGFG1, AGMO, AGO2, AGPS, AGTR1, AHCTF1, AHDC1, AIFM2, AKAP17A, AKIRIN1, AKNA, AKNAD1, AKR1C1, AKR1D1,
AKR7A2, AKTIP, ALDH1A1, ALDH5A1, ALDOB, ALKBH7, ALKBH8, ALS2CL, AMBRA1, AMELY, AMHR2, AMT, ANGPTL1, ANGPTL4, ANKMY2, ANKRD6, APBA3, APOBEC3C, APOBEC3F, ARFGAP3, ARHGAP11B, ARHGAP33, ARHGEF7, ARID2, ARID5B,
ARL13A, ARMCX1, ARMCX6, ART3, ASIC1, ASPA, ATF6, ATMIN, ATP13A3, ATP1B2, ATP2C1, ATP5IF1, ATP6V0E1, ATP6V1G2, ATXN7, AXIN2, AZI2, AZIN2, B4GAT1, BAIAP3, BAZ1B, BBC3, BBS2, BCL7C, BFSP1,
BHLHE41, BICRAL, BIRC6, BLTP2, BMAL1, BMPR1B, BMS1, BPHL, BPNT2, BRWD1, BSPRY, BST1, BTBD2, BTBD3, BTBD8, BTN3A1, BTNL8, BYSL, BZW1, BZW2, C10orf95, C11orf71, C16orf86, C1orf35, C1QTNF3,
C1QTNF4, C2, C3orf18, CA11, CA8, CACNB2, CADPS2, CALCR, CAMKK1, CAMTA1, CAPS2, CARINH, CAVIN2, CBX4, CCAR2, CCDC171, CCDC178, CCDC183, CCDC191, CCDC28A, CCDC28B, CCDC30, CCDC82, CCDC86, CCDC89,
CCL25, CCNB1IP1, CCPG1, CCR7, CCT2, CCT3, CCT5, CCT6A, CD163, CD226, CDC37L1, CDH13, CDK18, CDKL1, CDKN2A, CDON, CDV3, CDX1, CEACAM3, CEACAM6, CELF1, CEP128, CEP76, CES1, CFAP20,
CFAP299, CFAP68, CFAP91, CFHR5, CHAC2, CHAD, CHADL, CHCHD6, CHD9, CHI3L1, CHRNA7, CHST3, CHUK, CIART, CKAP5, CLCC1, CLDN6, CLDND1, CLDND2, CLEC4E, CLYBL, CMBL, CMPK2, CMTM5, CNIH3,
CNKSR2, CNOT10, CNR1, CNST, COL12A1, COL26A1, COL4A1, COL5A2, COMMD1, COQ10B, CPB2, CPD, CPEB1, CPNE3, CPVL, CRABP2, CRY2, CRYBA4, CTAGE9, CTDSP2, CTNNA2, CTPS1, CTPS2, CTSF, CUTA,
CXCL17, CXXC5, CYB5D2, CYCS, CYP20A1, CYP2C8, CYP3A4, CYP3A5, CYP7A1, CYS1, DCAF13, DCLK2, DDB2, DDX21, DENND11, DENND2D, DGCR6L, DGLUCY, DHRS1, DHRS12, DHX37, DHX58, DIO2, DIP2B, DLX1,
DLX3, DMC1, DNAH17, DNAI7, DNAJB11, DNAJC21, DNAJC3, DNAJC4, DOCK8, DORIP1, DPH3, DPM1, DPP8, DPY19L3, DRD4, DSE, DVL2, DYRK1B, E2F3, E2F6, ECE2, ECPAS, EDEM2, EDIL3, EDN2,
EDNRB, EEF1E1, EEF2, EEIG1, EFCAB13, EHD1, EHMT2, EIF2S1, EIF2S2, EIF3A, EIF3J, EIF4G1, EIF5AL1, ELAVL4, ELF2, ELL2, ELOA, EMSY, ENAM, ENTPD2, ENTPD7, EP300, EPAS1, EPB41L1, EPDR1,
EPHX1, EPHX2, EPS8L2, ERAP1, ERCC6, ERGIC1, ERICH5, ERMAP, ESPN, ESR1, ETF1, EVPLL, F11, F3, FAABTP, FABP4, FAHD2B, FAIM2, FAM117A, FAM117B, FAM120A, FAM227B, FAM229B, FAT3, FBN2,
FBP1, FBXO15, FBXO3, FBXO44, FCER1A, FGD2, FGF14, FGR, FIP1L1, FLT3LG, FMO1, FN3K, FNDC4, FNDC5, FOLH1, FOXJ3, FOXL2, FOXO6, FOXS1, FPR1, FSTL5, FURIN, FYN, FZR1, GAD1,
GALM, GALT, GAMT, GARIN1B, GARNL3, GART, GAS2L3, GATM, GBE1, GCKR, GLOD4, GLRB, GLUL, GNA12, GNG7, GNL2, GNPNAT1, GOLGA5, GOLGB1, GPATCH4, GPER1, GPLD1, GPRASP2, GRID2, GRIK2,
GRIK4, GRPEL1, GSPT1, GSTA4, GSTM2, GSTM4, GSTM5, GTPBP4, GUSB, H1-6, H2AC25, H4C2, HAAO, HBG1, HBG2, HCFC1R1, HDDC2, HDGF, HECTD2, HEMGN, HERC6, HES1, HFE, HHAT, HIPK2,
HLA-DQB1, HLA-DQB2, HLF, HMGB4, HMGCR, HMGN3, HNRNPA3, HNRNPAB, HOMER2, HPS4, HPS6, HSD11B1L, HSD11B2, HSD17B8, HSF4, HSPA8, IDH3A, IDNK, IFI27L1, IFIT1, IFIT2, IFNK, IFT27, IGSF8, IL11RA,
IL1R1, IL1R2, IL33R, ILRUN, ING4, INPP5J, IPO5, IPO7, IQSEC1, IQSEC2, IRAK3, IRF2BP1, ISLR, ISYNA1, ITGA5, ITGA9, ITGAM, ITPRID1, JAKMIP3, JAM2, JDP2, JMJD1C, JUND, KAZALD1, KCNE1,
KCNE3, KCNJ1, KCNMB2, KHK, KIAA1549L, KIF21A, KIF22, KIF3A, KLHDC9, KLHL2, KMT2E, KPNA2, KRTAP19-6, KRTAP21-1, KRTAP21-2, KRTAP23-1, LAMP5, LARP4, LATS2, LCN10, LDAF1, LDB1, LDHA, LDHD, LETM1,
LGSN, LIG1, LIN7B, LMF1, LMNB1, LONP2, LONRF1, LONRF3, LPA, LPCAT3, LRBA, LRMDA, LRRC17, LRRC49, LRRC59, LRRC69, LRRC75B, LRRCC1, LRRK2, LRSAM1, LSM12, LTBP3, LTV1, LYPD6, LYRM7,
LYRM9, LYST, MACF1, MAGED2, MAGOH, MAK16, MAMSTR, MAP3K7, MAPK10, MAPK1IP1L, MAPK4, MARCHF7, MAST2, MCEMP1, MCL1, MCM2, MCM5, MCMBP, MCTP1, MEF2A, METTL21A, METTL25, MFF, MGST1, MICA,
MICU1, MIEF2, MISP3, MKNK2, MLLT1, MMP11, MMS19, MNDA, MOCS3, MON1B, MORF4L2, MPDZ, MRPL3, MRPL45, MRPL54, MRPL55, MRPS24, MRPS34, MRTO4, MS4A3, MT1A, MT1M, MT1X, MT2A, MTHFD2,
MTHFD2L, MTMR11, MTOR, MTURN, MYBPHL, MYEOV, MYOT, N4BP3, NAA60, NAALADL2, NAB2, NADK, NAGPA, NAMPT, NAP1L1, NAV2, NBPF9, NCBP2, NCOR1, NDST3, NDUFB3, NEK11, NEU1, NFE2L2, NFIL3,
NFIX, NFYC, NGEF, NHLRC4, NHP2, NICN1, NID1, NIF3L1, NIFK, NINJ2, NINL, NIP7, NIPSNAP1, NKAIN2, NLRC4, NMNAT3, NNMT, NOL4, NOLC1, NOP14, NOP16, NOP53, NOXA1, NPRL2, NPTX2,
NPVF, NQO2, NR1D1, NR1D2, NR3C1, NR3C2, NRAP, NREP, NRG3, NRIP1, NRXN1, NT5C2, NTHL1, NTMT1, NUMA1, NUP214, NUP88, NUP98, NUS1, NYNRIN, OGT, OLAH, OLFML1, OR10AG1, OR10G8,
OR10G9, OR10J3, OR10K1, OR13C2, OR13C5, OR13C9, OR1G1, OR1J2, OR2F1, OR4C12, OR5AK2, OR5D14, OR5M3, OR8B12, OR8H1, OR8H2, OR8H3, OR9G9, ORAI3, OSCP1, OSER1, OSGIN2, OTOR, OXER1, OXR1,
PA2G4, PAFAH1B3, PAGR1, PANK1, PAQR7, PARP2, PARVG, PATJ, PCDHA12, PCDHB7, PCSK1, PDE12, PDLIM2, PDLIM5, PDZD7, PER1, PER2, PER3, PEX11G, PFDN6, PFKL, PGAP2, PHACTR3, PHC2, PHF10,
PHF20L1, PIK3C2A, PIK3IP1, PIP4K2B, PKD1L2, PKM, PLAAT5, PLAGL1, PLD4, PLD6, PLEKHA3, PLEKHB2, PLEKHG5, PLEKHH3, PLEKHJ1, PLIN2, PLK5, PLXNC1, PMEPA1, PMM2, PNLIPRP3, PNMA6A, PNO1, PNPLA7, PNPLA8,
POC1B, POLI, POLQ, POLR1A, POM121, POMT1, POP1, POU2AF3, PPA1, PPARD, PPFIA4, PPFIBP1, PPFIBP2, PPIG, PPIL1, PPM1J, PPM1L, PPP1CC, PPP1R15A, PPP1R3G, PPP2R1B, PPP5D1P, PPP6C, PREPL, PREX2,
PRLR, PRMT7, PRND, PRNP, PRODH2, PRPS1, PRR12, PRR36, PRR5L, PRRT1, PRRT2, PRSS12, PRTFDC1, PSMD1, PSMD7, PSME3, PSME4, PTCH1, PTK2B, PTPN1, PTPN11, PTPN21, PTPRG, PTPRU, PTRH2,
PTX3, PUM3, PUS7, PVR, PWP2, PXMP4, QPRT, QRFPR, QTMAN, RAB26, RAB3A, RAB40AL, RAB40B, RAB7B, RABGGTA, RADIL, RALGDS, RALGPS1, RAN, RANGAP1, RARG, RASSF7, RB1CC1, RBBP8, RBFOX1,
RBM41, RCAN2, RECK, REV1, RGPD1, RGR, RGS18, RHBDL1, RHNO1, RIMS2, RIOK3, RMDN2, RMND1, RNASE3, RNASET2, ROBO3, ROGDI, RPGR, RPL23, RPL3, RPN1, RRS1, RSAD2, RTN4R, S1PR3,
SAG, SAMHD1, SAP130, SARDH, SATB1, SBK1, SCN1A, SCNN1D, SCRN2, SDHAF1, SEC14L5, SEC16B, SEC23B, SEC31A, SEC62, SEH1L, SEMA5B, SEMA6A, SEPTIN1, SEPTIN5, SERP1, SERPINB8, SERPINE2, SERPINF2, SERPINI1,
SETD5, SETDB1, SF3A2, SGF29, SGMS2, SH2B1, SH3GL2, SH3GLB2, SIPA1L1, SIRT3, SLA, SLC10A1, SLC11A1, SLC12A3, SLC16A11, SLC16A12, SLC17A2, SLC23A1, SLC24A1, SLC24A5, SLC25A12, SLC25A18, SLC25A32, SLC27A1, SLC2A14,
SLC2A4RG, SLC35F6, SLC36A1, SLC38A3, SLC39A14, SLC5A6, SLC7A1, SLC7A6, SLITRK1, SLITRK6, SLPI, SMAD1, SMARCA2, SMARCAL1, SMIM1, SMIM10L2A, SMIM12, SMIM9, SMO, SMYD3, SNAPC1, SNHG28, SNX12, SNX21, SORT1,
SOX12, SOX15, SPACA9, SPAG16, SPAG8, SPATA7, SPCS3, SPNS3, SPPL3, SPRR2A, SPTAN1, SPTSSA, SRGAP3, SRPX2, SRSF11, SSB, SSH3, ST3GAL1, ST6GAL1, STARD13, STAT3, STK17B, STKLD1, STPG3, STRAP,
STYK1, SUFU, SULT1C3, SUMO2, SUPV3L1, SYNCRIP, SYNE1, SYNGR1, SYNJ1, SYT9, TAF13, TAF7L, TATDN1, TBCCD1, TBX5, TCEA2, TCEA3, TCEANC, TCF19, TCP1, TCP11L1, TDG, TECR, TEF, TESK2,
TET1, TEX11, TEX12, TFEB, TFRC, THAP8, THEMIS, THNSL1, THRA, TIMM17A, TIMP4, TJP2, TLN2, TLR2, TM4SF4, TM6SF1, TM7SF2, TMCC2, TMCO4, TMCO5A, TMED5, TMEM116, TMEM143, TMEM185A, TMEM219,
TMEM25, TMEM68, TMEM74B, TMEM80, TMEM8B, TMEM94, TMIE, TMOD3, TMPRSS15, TMPRSS7, TNC, TNFSF10, TNRC6A, TNS4, TOMM40L, TRAIP, TRAK1, TRAPPC6A, TRERF1, TRIL, TRIM45, TRIM72, TRIP12, TRIP6, TRIQK,
TRMT6, TRMT61B, TRPC4, TSEN34, TSLIG3C, TSPYL1, TSR1, TTC21B, TTC39C, TTC8, TTLL1, TTLL3, TTPAL, TUBA1C, TUBG2, TWNK, TXNDC15, TXNRD1, TZMP1, UAP1, UBA6, UBA7, UBASH3B, UBE2J1, UBE2N,
UBE3C, UBR4, UBTFL1, UCK2, UGGT1, UGT2A2, UGT2B7, UMODL1, UPF3A, UPP2, URB2, USB1, USP31, USP36, UTP4, VARS1, VAT1, VEGFB, VIM, VMA22, VNN1, VPS37D, VPS45, VWA3A, WDR43,
WDR46, WDR74, WDR81, WNT4, WRN, WWC2, WWOX, XRN2, XYLB, XYLT1, XYLT2, YIPF7, YPEL3, YWHAG, ZBTB44, ZC3H13, ZCCHC2, ZDHHC1, ZDHHC14, ZDHHC9, ZFP1, ZFR, ZMYM3, ZNF101, ZNF235,
ZNF362, ZNF385C, ZNF449, ZNF451, ZNF471, ZNF519, ZNF529, ZNF575, ZNF589, ZNF618, ZNF638, ZNF654, ZNF662, ZNF680, ZNF706, ZNF76, ZNF775, ZNF81, ZNF821, ZNF837, ZPR1, ZSCAN18, ZSCAN5A
